# Cardiomyocyte, Heart

Organism: Homo sapiens
Source: CellMarker 2.0
Tissue: Heart
Condition: normal

Marker genes (38):
- Alpha-actinin: experiment (PMID 25657056, 26708230, 29574510)
- alpha-Sarcoglycan: company (PMID )
- aMHC: experiment (PMID 31185811)
- Beta-Sarcoglycan: company (PMID )
- BMP4 (bone morphogenetic protein 4): company (PMID )
- connexin 43: experiment (PMID 25657056)
- CORIN (corin, serine peptidase): experiment (PMID 33744937)
- CRIPTO (cripto, EGF-CFC family member): company (PMID )
- Desmin: company (PMID )
- ENG (endoglin): experiment (PMID 34297940)
- epsilon-Sarcoglycan: company (PMID )
- FABP3 (fatty acid binding protein 3): company (PMID )
- GATA4 (GATA binding protein 4): company (PMID ); experiment (PMID 31092818)
- GATA6 (GATA binding protein 6): company (PMID )
- GJA1 (gap junction protein alpha 1): reported as CX43; experiment (PMID 27123009)
- GJA4 (gap junction protein alpha 4): company (PMID )
- GJA5 (gap junction protein alpha 5): company (PMID )
- HCN4 (hyperpolarization activated cyclic nucleotide gated potassium channel 4): company (PMID )
- KCNJ2 (potassium inwardly rectifying channel subfamily J member 2): reported as KIR2.1; company (PMID )
- LRG1 (leucine rich alpha-2-glycoprotein 1): company (PMID )
- MB (myoglobin): experiment (PMID 34647998)
- MEF2C (myocyte enhancer factor 2C): company (PMID )
- MYBPC3 (myosin binding protein C3): experiment (PMID 33682422)
- MYH11 (myosin heavy chain 11): experiment (PMID 31465963)
- MYH6 (myosin heavy chain 6): experiment (PMID 31185811)
- MYH7 (myosin heavy chain 7): company (PMID ); experiment (PMID 33554857, 33928785)
- MYL2 (myosin light chain 2): experiment (PMID 33928785)
- Myosin Heavy Chain: company (PMID )
- NKX2-5 (NK2 homeobox 5): reported as NKX2.5; company (PMID ); experiment (PMID 31092818)
- NPPA (natriuretic peptide A): reported as ANP; company (PMID )
- PCM1 (pericentriolar material 1): experiment (PMID 31399804)
- POPDC2 (popeye domain cAMP effector 2): experiment (PMID 33744937)
- SIRPA (signal regulatory protein alpha): experiment (PMID 27123009)
- TBX5 (T-box transcription factor 5): company (PMID )
- TNNI3 (troponin I3, cardiac type): reported as cTnI; experiment (PMID 29574510)
- TNNT2 (troponin T2, cardiac type): reported as cTnT; experiment (PMID 27123009, 31092818, 33554857, 33682422, 33846360, 33928785, 35467958)
- Troponin T: company (PMID )
- TTN (titin): experiment (PMID 33682422)

Cell Ontology: CL:0000746
Papers: Maintenance of HL-1 cardiomyocyte functional activity in PEGylated fibrin gels. Biotechnology and bioengineering 2015 (PMID 25657056) | Evaluation of embryotoxicity for major components of herbal extracts using the chick embryonic heart micromass and mouse D3 embryonic stem cell systems. Reproductive toxicology (Elmsford, N.Y.) 2015 (PMID 26708230) | In Vitro Differentiation of First Trimester Human Umbilical Cord Perivascular Cells into Contracting Cardiomyocyte-Like Cells. Stem cells international 2016 (PMID 27123009) | MicroRNA-499a-5p Promotes Differentiation of Human Bone Marrow-Derived Mesenchymal Stem Cells to Cardiomyocytes. Applied biochemistry and biotechnology 2018 (PMID 29574510) | SALL3 expression balance underlies lineage biases in human induced pluripotent stem cell differentiation. Nature communications 2019 (PMID 31092818) | Genetic Tracing Identifies Early Segregation of the Cardiomyocyte and Nonmyocyte Lineages. Circulation research 2019 (PMID 31185811) | Mono- and multi-nucleated ventricular cardiomyocytes constitute a transcriptionally homogenous cell population. Basic research in cardiology 2019 (PMID 31399804) | Landscape of Enhancer-Enhancer Cooperative Regulation during Human Cardiac Commitment. Molecular therapy. Nucleic acids 2019 (PMID 31465963)
